Ascl2 (achaete-scute family bHLH transcription factor 2)
Mus musculus, RegNetwork

Targets (5):
Osbpl5, Cdkn1c, Phlda2, Tssc4, Kcnq1
